Disease: spastic ataxia 1
Species: Saccharomyces cerevisiae S288C
Database: Alliance of Genome Resources disease annotations
Description: A spastic ataxia characterized by early-onset cerebellar ataxia, spasticity, pyramidal syndrome and peripheral neuropathy, has material basis in autosomal dominant inheritance of heterozygous mutation in the VAMP1 gene on chromosome 12p13.
Identifier: DOID:0050772
Synonyms: spastic ataxia 1, autosomal dominant; SPAX1
Parent terms: is a autosomal dominant disease; is a spastic ataxia; is a hereditary spastic paraplegia
Evidence codes: IEA electronic annotation

Associated genes (1):
- SNC1 (SNAP receptor SNC1): implicated via orthology, IEA based on VAMP1 (Hsa)
